Organism: Homo sapiens
Source: Alliance of Genome Resources disease annotations
Evidence codes: IAGP association of genotype and phenotype; IEA electronic annotation

Associated genes (1):
- MT-ATP6 (mitochondrially encoded ATP synthase 6): implicated via orthology, IEA based on ATP6 (Sce) | implicated, IAGP PMID:11843698

Disease: NARP syndrome
A mitochondrial metabolism disease characterized by developmental delay, retinitis pigmentosa, dementia, seizures, ataxia, proximal neurogenic muscle weakness, and sensory neuropathy that has material basis in heteroplasmic mutation in the mitochondrial gene MTATP6.
Identifier: DOID:0111273
Synonyms: neurogenic muscle weakness, ataxia, and retinitis pigmentosa; neurogenic muscle weakness-ataxia-retinitis pigmentosa syndrome; neuropathy, ataxia and retinitis pigmentosa; neuropathy, ataxia, retinitis pigmentosa syndrome
Parent terms: is a retinitis pigmentosa; is a mitochondrial myopathy
